Gene list: Diffuse panbronchiolitis
Species: Homo sapiens
Database: Enrichr library Rare Diseases GeneRIF ARCHS4 Predictions
Set type: genes associated with a disease
Resource: https://www.ncbi.nlm.nih.gov/gene/about-generif

Genes (200):
PARP10, ALOX5, TMEM127, SASH3, CD74, ARRB2, WAS, HLA-DRB1, CORO1A, FGD2, CSK, EFHD2, OAS1, UBALD2, RASSF5, GBP2, PARVG, TNFSF13, HCK, LCP2, IRF1, GRN, TNIP1, RELT, BCL3,
TYROBP, MAN2B1, FERMT3, TNFRSF1B, AKNA, IL17RA, IRF9, CCDC88B, VAV1, ITGAX, CD4, TYMP, LRRC25, APBB1IP, STX11, SECTM1, UNC13D, TLR2, HLA-DMA, ICAM3, STAT6, RASAL3, ELF4, NCF1C, OSCAR,
PIK3CD, ABTB1, HLA-B, TNFRSF14, CYTH4, SMAP2, LYN, IL6R, IRF5, TMC6, LCP1, PTAFR, ARHGAP4, ANXA11, PPP1R18, NBEAL2, CD68, PSD4, FCER1G, RAC2, KLF13, HLA-DPA1, NLRC5, NFAM1, CD53,
HLA-DQB1, LSP1, PRKCD, MYO1G, GPSM3, FGR, PLBD1, GNAI2, SPI1, XXBAC-BPG246D15.9, MYD88, HLA-C, RIN3, AOAH, FCGRT, NCF1B, TICAM1, NFKB2, SYK, IFI30, DOCK2, PLCB2, GMIP, APOBR, MYO9B,
SLC15A3, SQOR, SHKBP1, DENND1C, CTSZ, SIGLEC9, UNC93B1, PSTPIP1, UBA7, RELB, TBXAS1, TEP1, HLA-DMB, HLA-DRB3, PTK2B, LILRB1, PPM1M, TFEB, RHOG, LRCH4, ARHGAP27, PLEKHO1, SIPA1, ARHGAP45, IL4R,
TYK2, MGAT1, ARHGAP9, STXBP2, TCIRG1, COTL1, OGFR, PTPN6, C5AR1, CYBA, THEMIS2, NCKAP1L, HLA-A, SUN2, TAP1, PIK3R5, ARHGEF1, MPEG1, RASGRP2, WIPF1, RPS6KA1, AIF1, SBNO2, PLEKHO2, CD300LB,
EVI2B, CD48, SAMHD1, HLA-E, VSIR, IL10RA, AP5B1, FMNL1, VASP, DPEP2, SH3BP1, MYO1F, ARAP1, CD37, NOD2, CORO7, PILRA, CTDSP1, PIK3AP1, NCF1, EHBP1L1, CTSS, HLA-DPB1, GRK2, ADA2,
CCR1, NADK, HLA-DRA, CTSH, ADGRE5, DOK3, LGALS9, KCNQ1, CFP, LILRB3, NCF4, CD86, ADAM8, RGS14, SELPLG, ARHGAP30, LITAF, LAPTM5, NCF2, CSF2RB, HLA-DOA, HCLS1, CYTH1, MOB3A, LILRB2
